Set: PMC9574418-mmc3.xlsx-day 7 GSEA Gene Sets-day 7 UP GSEA Network
Species: Homo sapiens
Database: Enrichr library Rummagene signatures
Study: PMC9574418
Set type: gene sets mined from supplementary tables of open-access papers
Resource: https://rummagene.com/

Labelled up (85):
ABHD17C, ABLIM1, ADAM10, ADGRB1, ADRA2A, AFG3L2, ARHGAP32, ARHGAP44, ATP2B2, BDNF, BMP5, BMP6, CACNA1A, CACNA1C, CDH18, CDH22, COL13A1, CUX2, CXCL12, DGKZ, DOK4, FABP5, FABP5P3, FARP1, FEZ1,
GABRA3, GDNF, GFRA2, GLG1, GRIK4, GRIN3A, HAP1, HIP1, HSPA8, ID1, IGSF9B, INAVA, INPP5F, INSYN2A, IRS2, ITPR1, JAM3, KCTD12, KIAA0319, KIRREL3, LRP5, LRRC4B, MDGA2, MICOS10-NBL1, MYD88,
NBL1, NECTIN1, NETO2, NPTN, NR4A3, NRK, NTM, OLFM3, OPCML, PACSIN2, PARD3, PCDH8, PLXNB2, PPP3CA, PTEN, PTPRT, RNF216, ROR2, SGK1, SHANK1, SHISA6, SIGMAR1, SIRT1, SNCAIP, SNCB,
SORCS3, SRC, SYT3, THY1, TNIK, TPRN, TRIM67, VCP, WDR5, WNT5A
